ASCL2 (achaete-scute family bHLH transcription factor 2)
Homo sapiens, ChEA3 tissue library, brain

Content: genes co-expressed with the factor in samples of this tissue

Co-expressed genes (300):
MESTP1, RP11-566K19.11, HABP2, CDKN1C, UPF3AP1, RP3-359N14.1, RP11-237P21.1, TFAP2B, TLX3, GADD45G, RP1-153P14.3, RP1-128O3.6, RGS16, TMEM61, RP4-655L22.4, DIO3, CTA-85E5.6, RP5-1057J7.1, EEF1GP3, LZTS1, MEDAG, SLC25A51P3, EEF1DP6, CARM1LP, CLDN5,
KCNMB3P1, HES6, RP11-84H6.1, DGCR6, SNRPGP9, ASCL1, AE000658.25, VAX2, RP11-745I13.1, RP11-476M19.1, MTND4LP5, HMGB1P36, RP11-18M17.1, MYBPC1, RP11-318G8.2, RP11-318I4.2, SRP14, RP11-402J6.3, RTN4RL2, RP4-614C10.3, H3-3A, CCT6P4, RP11-574K11.31, PCMTD1P2, MUSTN1,
OLIG3, CNN2P1, SEC61B, AL928654.7, ZSCAN9, AC092641.2, EYA2, COTL1, CEACAMP10, CH507-152C13.4, PSTPIP2, RBP1, PPIAL4D, PCBP2, ADGRG1, GSTA3, RP11-1072N2.2, RIIAD1, RP11-640N20.8, PCYT1B, RTL8B, SEC11C, GPR62, RPL32P34, COXFA4P2,
LENG1, RP11-314A20.1, RP5-966M1.6, CTD-2248H3.1, RP11-130L8.3, KRASP1, CFAP45, TIMM8B, RP11-290O12.1, RPL24, RP11-777B9.1, ZPR1P1, RP11-12M9.3, RFX4, RPL36AP10, BTG2, ACTG1, RP11-214N15.5, FAM222A, GYPC, RPL32, NKD1, COMP, RP11-681N23.1, FAM110A,
TVP23C-CDRT4, RHOU, RPS26P54, SERF1B, RPL31P49, NUMBL, GNG5, HNRNPA3P13, GOLGA8S, SERF1A, GALP, ABRACL, RP3-481A17.1, CTC-512J14.5, RPL10AP2, NBDY, DYNLT4, KB-1027C11.4, RP11-36C20.1, AC006386.1, AC012005.1, TCEAL9, HMGN2P13, PABPC3, RP11-501C14.7,
RGS8, PROS2P, CTD-2593A12.4, DLL4, ZNF467, PHYKPL, LCN1P2, TAGLN3, SLC25A6, SLC25A47P1, AHSG, RP11-424C20.2, RP11-452G18.2, HLA-DRB9, PTMAP6, RP11-723C11.2, SIL1, RP11-447E20.1, RP11-366M4.17, XXBAC-BPG248L24.10, RP11-79C23.1, KRTAP1-4, AC003958.6, AC013268.4, SOCS2P2,
IGHVII-78-1, RP5-901A4.5, RP11-510M2.8, RP11-744J10.2, RP11-492L8.1, USP9YP36, RPS29P28, AC009237.13, ZNF736P4Y, RP13-77O11.11, RP11-75A5.1, RP11-183E24.1, IGKV3D-31, RP11-275O4.4, PRR20FP, RP11-413N13.1, RP11-378N18.1, RPL37P21, CTHRC1P1, RP11-736K12.1, RP11-726G23.3, RP11-303G3.10, RP11-443C10.3, RP5-964H19.4, RP11-366N18.5,
MTND3P20, CH17-212P11.6, AC078974.2, RP11-483E23.5, RP11-31A23.1, RFPL4AP7, LL22NC03-102D1.16, IGHEP1, RP11-434J24.3, HSFY6P, CTD-3216D2.4, RP1-249C1.1, ELOCP12, ELOCP6, RP11-651H2.1, RP11-468N14.3, RP11-408E5.8, AC009121.1, MTND1P1, RCC2P2, CH17-184J24.3, CH17-184J24.4, CH17-220P3.1, CH17-220P3.2, CH17-220P3.3,
ELOCP35, LCE3B, RP11-686N4.1, RP6-166C19.17, RP6-166C19.20, TSPY18P, TSPY19P, RP11-56L13.6, RP11-467N20.11, AC018902.1, RP11-552E4.4, TRBJ2-1, AL049872.1, REXO1L9P, RP3-380C13.2, RP11-564H18.1, TSPY16P, KRT18P53, RP11-586K12.7, RP11-395E19.5, RP5-1021I20.7, IGKV2-4, GU182360.3, RP11-1437A8.2, AC007322.5,
RP11-453N3.7, IGLV3-30, IGHD2OR15-2A, IGHD2OR15-2B, IGHJ1P, GU182353.5, GU182355.5, AC005042.1, AC006499.9, AC008622.1, AC010518.2, AC011380.1, AC012363.1, AC016734.1, AC022210.1, AC026449.1, AC055866.1, AC063956.1, AC063956.2, AC069499.1, AC073130.2, AC098784.1, AC104581.1, AC105009.1, AL135842.1,
AL138751.1, AL158839.1, AL162426.1, AL356135.1, AP001888.1, CH17-184J24.5, CR759815.1, CR847794.1, CT476828.15, CT476828.7, CT476828.8, GU182339.12, GU182339.6, GU182343.5, GU182347.12, GU182352.6, GU182354.3, GU182354.5, GU182358.3, IGHD1-1, IGHD1-14, IGHD1-20, IGHD1-26, IGHD1-7, IGHD1OR15-1A,
IGHD1OR15-1B, IGHD2-15, IGHD2-2, IGHD2-21, IGHD2-8, IGHD3-16, IGHD3-22, IGHD3-3, IGHD3-9, IGHD4-11, IGHD4-17, IGHD4-23, IGHD4-4, IGHD4OR15-4A, IGHD4OR15-4B, IGHD5-12, IGHD5-18, IGHD5-24, IGHD5-5, IGHD5OR15-5A, IGHD5OR15-5B, IGHD6-13, IGHD6-19, IGHD6-25, IGHD6-6
